GO term: oxidation-dependent protein catabolic process
Species: Danio rerio
Database: Gene Ontology annotations
Description: The chemical reactions and pathways resulting in the breakdown of a protein or peptide by hydrolysis of its peptide bonds, initiated by the oxidation of one or more amino acid residues in the protein.
Identifier: GO:0070407
Synonyms: oxidation-dependent protein breakdown; oxidation-dependent protein catabolism; oxidation-dependent protein degradation; oxidation-dependent proteolysis; oxidized protein catabolic process
Parent terms: is a modification-dependent protein catabolic process
Aspect: biological process
Evidence codes: IEA electronic annotation

Genes annotated directly (1):
- lonp1 (lon peptidase 1, mitochondrial): involved in, IEA
